Compounds and their targets, DGIdb
Organism: Homo sapiens

[125I]PP (HUMAN): NPY4R (agonist; GuideToPharmacology)
GR231118: NPY4R (agonist; GuideToPharmacology)
NPY-(2-36) (PIG): NPY4R (agonist; GuideToPharmacology); NPY2R (agonist; GuideToPharmacology)
TERT-BUTYLPHENOXYCYCLOHEXANOL: NPY4R (modulator; GuideToPharmacology)
(S)-VU0637120: NPY4R (modulator; GuideToPharmacology)
GW-594884A: NPY5R (TTD)
FR-79620: NPY5R (TTD)
NPY5RA-972: NPY5R (TTD)
NPY antagonist: NPY5R (TTD)
[PP1-17,ALA31,AIB32]NPY (HUMAN): NPY5R (agonist; GuideToPharmacology)
[D-TRP32]NPY: NPY5R (agonist; GuideToPharmacology); NPY2R (agonist; GuideToPharmacology)
[LEU31,PRO34]NPY (PIG): NPY5R (agonist; GuideToPharmacology); NPY2R (agonist; GuideToPharmacology)
PYY-(3-36): NPY5R (agonist; GuideToPharmacology); NPY2R (agonist; GuideToPharmacology)
NPY-(18-36) (HUMAN, PIG): NPY5R (agonist; GuideToPharmacology); PRLHR (agonist; GuideToPharmacology)
S-237648: NPY5R (inhibitor; ChEMBL)
MK-0557: NPY5R (inhibitor; ChEMBL)
VELNEPERIT: NPY5R (inhibitor; ChEMBL, TdgClinicalTrial)
L-152,804: NPY5R (inhibitor; GuideToPharmacology)
FMS586: NPY5R (inhibitor; GuideToPharmacology)
NSC-640583: NQO1 (DTC); NQO2 (DTC)
NSC-640566: NQO1 (DTC); NQO2 (DTC)
NSC-640353: NQO1 (DTC); NQO2 (DTC)
NSC-640556: NQO1 (DTC); NQO2 (DTC)
BENZENE: NQO1 (PharmGKB)
BioE-743: NQO1 (TTD)
BETA-LAPACHONE PRODRUG ARQ 761: NQO1 (TTD)
Coenzyme Q10 analog: NQO1 (TTD)
VATIQUINONE: NQO1 (modulator; ChEMBL, TdgClinicalTrial)
NSC-640584: NQO2 (DTC); NQO1 (DTC)
NSC-640558: NQO2 (DTC); NQO1 (DTC)
NSC-640559: NQO2 (DTC); NQO1 (DTC)
CARICOTAMIDE/TRETAZICAR: NQO2 (TTD)
CARICOTAMIDE: NQO2 (TdgClinicalTrial)
COMPOUND 10 [PMID: 18759424]: NR0B2 (GuideToPharmacology)
GSK4112: NR1D1 (agonist; DTC, GuideToPharmacology); NR1H3 (DTC)
HEME: NR1D1 (agonist; GuideToPharmacology); NR1D2 (agonist; GuideToPharmacology)
SR8278: NR1D1 (inhibitor; GuideToPharmacology)
PROTOPORPHYRIN IX CONTAINING CO: NR1D2 (inhibitor; GuideToPharmacology)
ZINC PROTOPORPHYRIN IX: NR1D2 (inhibitor; GuideToPharmacology)
VTB-38543: NR1H2 (TTD)
